# Human adenovirus 1 E3 gp19K

Organism: Homo sapiens
Source: Enrichr library Virus-Host PPI P-HIPSTer 2020
Set type: human proteins that interact, or are predicted to interact, with a virus or viral protein
Resource: http://phipster.org/

Genes (51):
- STAT1 (signal transducer and activator of transcription 1)
- CD1C (CD1c molecule)
- HLA-E (major histocompatibility complex, class I, E)
- SIRT1 (sirtuin 1)
- LILRB2 (leukocyte immunoglobulin like receptor B2)
- EZR (ezrin)
- KIR3DS1 (killer cell immunoglobulin like receptor, three Ig domains and short cytoplasmic tail 1)
- HLA-C (major histocompatibility complex, class I, C)
- HLA-DMA (major histocompatibility complex, class II, DM alpha)
- HLA-G (major histocompatibility complex, class I, G)
- CD8A (CD8 subunit alpha)
- RAET1L (retinoic acid early transcript 1L)
- FCGRT (Fc gamma receptor and transporter)
- HLA-DPA1 (major histocompatibility complex, class II, DP alpha 1)
- SMAD3 (SMAD family member 3)
- HLA-DRB1 (major histocompatibility complex, class II, DR beta 1)
- HLA-B (major histocompatibility complex, class I, B)
- TERF2 (telomeric repeat binding factor 2)
- TERF1 (telomeric repeat binding factor 1)
- VCAM1 (vascular cell adhesion molecule 1)
- HLA-DQA2 (major histocompatibility complex, class II, DQ alpha 2)
- ARRB2 (arrestin beta 2)
- HFE (homeostatic iron regulator)
- AZGP1 (alpha-2-glycoprotein 1, zinc-binding)
- HLA-F (major histocompatibility complex, class I, F)
- RAET1G (retinoic acid early transcript 1G)
- A8MT79
- GRB2 (growth factor receptor bound protein 2)
- PSMD4 (proteasome 26S subunit ubiquitin receptor, non-ATPase 4)
- HLA-DQB2 (major histocompatibility complex, class II, DQ beta 2)
- BAG3 (BAG cochaperone 3)
- HLA-DRB3 (major histocompatibility complex, class II, DR beta 3)
- ARHGEF4 (Rho guanine nucleotide exchange factor 4)
- ITGA4 (integrin subunit alpha 4)
- ULBP2 (UL16 binding protein 2)
- HLA-H (major histocompatibility complex, class I, H (pseudogene))
- TAPBP (TAP binding protein)
- HLA-DOA (major histocompatibility complex, class II, DO alpha)
- MSN (moesin)
- TAPBPL (TAP binding protein like)
- STAT3 (signal transducer and activator of transcription 3)
- MICA (MHC class I polypeptide-related sequence A)
- BRCA1 (BRCA1 DNA repair associated)
- LILRB1 (leukocyte immunoglobulin like receptor B1)
- ULBP1 (UL16 binding protein 1)
- HLA-DMB (major histocompatibility complex, class II, DM beta)
- HLA-A (major histocompatibility complex, class I, A)
- FN1 (fibronectin 1)
- SRC (SRC proto-oncogene, non-receptor tyrosine kinase)
- HLA-DRA (major histocompatibility complex, class II, DR alpha)
- B2M (beta-2-microglobulin)
